Organism: Drosophila melanogaster
Source: Gene Ontology annotations
Aspect: biological process
Evidence codes: IMP mutant phenotype

Genes annotated directly (1):
- Clbn (Caliban): involved in, IMP PMID:22964637

GO term: positive regulation of intrinsic apoptotic signaling pathway in response to DNA damage
Any process that activates or increases the frequency, rate or extent of intrinsic apoptotic signaling pathway in response to DNA damage.
Identifier: GO:1902231
Synonyms: up regulation of intrinsic apoptotic signaling pathway in response to DNA damage; up-regulation of intrinsic apoptotic signaling pathway in response to DNA damage; upregulation of intrinsic apoptotic signaling pathway in response to DNA damage
Parent terms: is a regulation of intrinsic apoptotic signaling pathway in response to DNA damage; is a positive regulation of intrinsic apoptotic signaling pathway
Regulates: positively regulates intrinsic apoptotic signaling pathway in response to DNA damage
Child terms with annotated genes: positive regulation of intrinsic apoptotic signaling pathway in response to DNA damage by p53 class mediator (1)
